# adenylate cyclase-activating adrenergic receptor signaling pathway

Organism: Rattus norvegicus
Source: Gene Ontology annotations
Aspect: biological process
Evidence codes: IBA biological aspect of ancestor; IDA direct assay; IEA electronic annotation; ISO sequence orthology; ISS sequence or structural similarity

An adenylate cyclase-activating G protein-coupled receptor signaling pathway initiated by a ligand binding to an adrenergic receptor on the surface of the target cell, and ending with the regulation of a downstream cellular process.

Genes annotated directly (8):
- Adrb1 (adrenoceptor beta 1): involved in, ISS; IBA; ISO
- Adra2a (adrenoceptor alpha 2A): involved in, IBA; IEA; ISO
- Pln (phospholamban): acts upstream of or within, ISO
- Adcy9 (adenylate cyclase 9): involved in, IEA; ISO
- Adrb3 (adrenoceptor beta 3): involved in, IDA PMID:10207024; ISS; IBA; IEA; 1 more
- Rapgef2 (Rap guanine nucleotide exchange factor 2): involved in, ISS; ISO
- Gnas (GNAS complex locus): involved in, ISO
- Adrb2 (adrenoceptor beta 2): involved in, ISS; IBA; ISO

Genes annotated directly: involved in, IBA (5):
Adra1a, Adra1b, Adra1d, Drd5, Gpr101

Identifier: GO:0071880
Synonyms: activation of adenylate cyclase activity by adrenergic receptor signalling pathway; adrenergic receptor, adenylate cyclase activating pathway; adrenergic receptor, adenylyl cyclase activating pathway
Parent terms: is a adenylate cyclase-activating G protein-coupled receptor signaling pathway; is a adrenergic receptor signaling pathway
